Organism: Homo sapiens
Source: Enrichr library Reactome Pathways 2024
Set type: genes taking part in a curated pathway
Resource: https://reactome.org/download-data

Genes (9):
HSP90AA1, HSP90AB1, HUMAN RESPIRATORY SYNCYTIAL VIRUS A, HUMAN RESPIRATORY SYNCYTIAL VIRUS A2, L, M2-1, M2-2, N, OCA2

Gene set: Respiratory Syncytial Virus Genome Replication
